Disease: autosomal recessive nonsyndromic deafness 122
Species: Rattus norvegicus
Database: Rat Genome Database disease ontology annotations
Description: An autosomal recessive nonsyndromic deafness characterized by postnatal onset of sensorineural hearing loss, affecting high frequencies first and progressing to deficits in all frequencies, that results in deafness by the second or third decade and has material basis in compound heterozygous mutation in the TMTC4 gene on chromosome 13q32.
Identifier: DOID:0070669
Synonyms: DEAFNESS, AUTOSOMAL RECESSIVE 122; DFNB122; HEARING LOSS, AUTOSOMAL RECESSIVE 122
Parent terms: is a autosomal recessive nonsyndromic deafness
Evidence codes: ISO sequence orthology; ISS sequence or structural similarity

Genes annotated directly (1):
- Tmtc4 (transmembrane O-mannosyltransferase targeting cadherins 4): ISO from OMIM; ISS from MouseDO
